# oligodendrocyte

Organism: Danio rerio
Source: Alliance of Genome Resources curated wild-type expression
Aspect: zebrafish anatomy

A class of large neuroglial (macroglial) cells in the central nervous system. Form the insulating myelin sheath of axons in the central nervous system.

Genes expressed here (18):
- abhd12 (abhydrolase domain containing 12, lysophospholipase): (Adult, RNA in situ) PMID:27890673
- cldnk (claudin k): (Larval:Day 4, RNA in situ) PMID:22384214; (Adult, immunohistochemistry) PMID:22020875; 3 more
- grm5a (glutamate metabotropic receptor 5a): (Larval:Day 5, RNA in situ) PMID:40369366
- grm5b (glutamate metabotropic receptor 5b): (Larval:Day 5, RNA in situ) PMID:40369366
- mbpa (myelin basic protein a): (Larval:Protruding-mouth, RT-PCR) PMID:26159098; (Larval:Days 14-20, RNA in situ) PMID:20692250; 22 more
- mbpb (myelin basic protein b): (Larval:Day 5, RNA in situ) PMID:24040667
- mpz (myelin protein zero): (Adult, RNA in situ) PMID:17897967; (Larval:Protruding-mouth, RNA in situ) PMID:18160645
- myrf (myelin regulatory factor): (Larval:Protruding-mouth, RNA in situ) PMID:32680935; (Hatching:Long-pec, RNA-seq) PMID:32680935
- nkx2.2a (NK2 homeobox 2a): (Larval:Protruding-mouth, RNA in situ) PMID:32680935
- olig1 (oligodendrocyte transcription factor 1): (Hatching:Pec-fin, RNA in situ) PMID:22821873
- olig2 (oligodendrocyte lineage transcription factor 2): (Hatching:Long-pec, RNA in situ) PMID:23720232; (Hatching:Long-pec, RNA in situ) PMID:26921650; 11 more
- plp1a (proteolipid protein 1a): (Juvenile:Days 30-44, RNA in situ) PMID:20692250; (Larval:Days 7-13, RNA in situ) PMID:12112375; 6 more
- plp1b (proteolipid protein 1b): (Larval:Day 4, RNA in situ) PMID:29945667; (Larval:Day 4, RNA in situ) PMID:19253391; 2 more
- rtn4a (reticulon 4a): (Adult, immunohistochemistry) PMID:25888884
- rtn4b (reticulon 4b): (Adult, immunohistochemistry) PMID:25888884
- sox10 (SRY-box transcription factor 10): (Hatching:Long-pec, RNA in situ) PMID:23720232; (Hatching:Long-pec, RNA in situ) PMID:22821873; 7 more
- swap70b (switching B cell complex subunit SWAP70b): (Larval:Protruding-mouth, RNA in situ) PMID:21875669; (Hatching:Long-pec, RNA in situ) PMID:21875669
- znf488 (zinc finger protein 488): (Larval:Days 7-13, RNA-seq) PMID:32680935; (Larval:Protruding-mouth, RNA in situ) PMID:32680935; 1 more

Identifier: ZFA:0009076
Parent terms: is a macroglial cell
